Organism: Homo sapiens
Source: Human Protein Atlas

Genes (109):
AADACL3, ABCA12, ACER1, ACVR2A, ALOX12B, ALOXE3, APCDD1, ASPRV1, BPIFC, CARD18, CASP14, CCL27, CD207, CDX4, CENPP, CLEC2A, COL17A1, CTNNBIP1, CYP2W1, DCT, DEGS1, DLX3, DLX5, DMKN, DSC1,
DSG1, DSG4, FLG, FLG2, GAN, GJB4, GSDMA, GSTT2, H2BK1, HLA-DQB2, IGFL2, IGFL3, IL20, IL37, KCNJ18, KCNK7, KLC3, KLK14, KLK5, KLRF2, KPLCE, KPRP, KRT1, KRT10, KRT14,
KRT2, KRT23, KRT33A, KRT73, KRT77, KRTAP20-2, KRTDAP, LAMB4, LCE1A, LCE1B, LCE1C, LCE1D, LCE1E, LCE1F, LCE2A, LCE2B, LCE2C, LCE2D, LCE4A, LCE5A, LCE6A, LCE7A, LGALSL, LIPK, LIPM,
LIPN, LOC102723971, LY6G6C, LYG2, LYPD5, MLANA, MPIG6B, NEU2, NKPD1, NLRP10, PLA2G4F, PMEL, PNPLA1, POU2F3, POU3F1, RNF227, RORA, SERPINA12, SERPINB7, SLC24A5, SPRR4, SPRR5, TFAP2A, THEM5, TINCR,
TMEM45A, TNFRSF19, TYR, UCN2, VSIG10L2, WFDC12, WFDC5, WNT16, WNT3

Gene class: Tissue expression cluster 37: Skin - Keratinization
